Set: PROPAFENONE HYDROCHLORIDE
Species: Homo sapiens
Database: Harmonizome dataset DGIdb Drug Targets 2026
Link: https://dgidb.org/results?searchType=drug&searchTerms=PROPAFENONE HYDROCHLORIDE
Set type: drug
Association: protein-drug associations by data aggregation and curation
Measurement: association by data aggregation

Genes (14):
- SCN7A (sodium voltage-gated channel alpha subunit 7)
- SCN11A (sodium voltage-gated channel alpha subunit 11)
- SCN3A (sodium voltage-gated channel alpha subunit 3)
- SCN4A (sodium voltage-gated channel alpha subunit 4)
- SCN2A (sodium voltage-gated channel alpha subunit 2)
- SCN8A (sodium voltage-gated channel alpha subunit 8)
- SCN1A (sodium voltage-gated channel alpha subunit 1)
- SCN10A (sodium voltage-gated channel alpha subunit 10)
- SCN9A (sodium voltage-gated channel alpha subunit 9)
- SCN5A (sodium voltage-gated channel alpha subunit 5)
- ADRB1 (adrenoceptor beta 1)
- ADRB2 (adrenoceptor beta 2)
- KCNH2 (potassium voltage-gated channel subfamily H member 2)
- CYP3A4 (cytochrome P450 family 3 subfamily A member 4)
